Organism: Gallus gallus
Source: miEAA, miRBase Seed family mature

microRNAs (1):
gga-miR-1678

microRNA set: UUGACAA
